GO term: ribonuclease H2 complex
Species: Danio rerio
Database: Gene Ontology annotations
Description: A protein complex that possesses ribonuclease H activity, in which the catalytic subunit is a member of the RNase H2 (or HII) class. For example, in Saccharomyces the complex contains Rnh201p, Rnh202p and Rnh203p.
Identifier: GO:0032299
Synonyms: RNase H2 complex
Parent terms: is a intracellular protein-containing complex; is a catalytic complex
Aspect: cellular component
Evidence codes: IBA biological aspect of ancestor; IEA electronic annotation

Genes annotated directly (1):
- rnaseh2c (ribonuclease H2, subunit C): part of, IEA; IBA
